dopamine secretion (GO:0014046)
Mus musculus, miEAA, GO Annotations indirect mature

microRNAs (4):
- mmu-miR-1958
- mmu-miR-26a-5p
- mmu-miR-421-5p
- mmu-miR-7b-5p
